# TRICETIN

Organism: Homo sapiens
Source: Harmonizome dataset DGIdb Drug Targets 2026
Set type: drug
Association: protein-drug associations by data aggregation and curation
Measurement: association by data aggregation

Flavone hydroxylated at positions 3', 4', 5, 5' and 7. (Chemical Entities of Biological Interest Ontology, CHEBI_507499)

Genes (8):
GALK1 ALOX15B ALOX15 USP1 POLK KDM4E MAPT CYP3A4

Link: https://dgidb.org/results?searchType=drug&searchTerms=TRICETIN
